ZKSCAN1 (zinc finger with KRAB and SCAN domains 1)
Homo sapiens, ChEA3, ReMap ChIP-seq library

Content: genes near the strongest ChIP-seq peaks of the factor, merged over experiments

Putative targets (1454):
CIRBP, MIDN, CIRBP-AS1, ATP5F1D, FAM174C, CBARP, LINC01270, PELATON, FIBCD1, EFNA2, FASN, CEBPB-AS1, CEBPB, TRERNA1, LINC01271, ACTB, MIR4761, PIP5KL1, CCDC85B, PIEZO1, JUNB, FIBP, QRFP, ZMYND8, LINC01977,
DPM2, MIR5684, PEDS1, PEDS1-UBE2V1, LINC01273, FBXL18, ST6GALNAC4, DUS1L, PRDX2, CDT1, MIR23A, NOL4L-DT, MIR27A, MIR24-2, CTSW, FOSL1, LINC00963, MIR3188, JUND, TNRC18, CBX4, RNASEH2A, NEAT1, KLF16, EFEMP2,
REXO1, ZDHHC8, ISG15, SNORA77B, HES4, HSPG2, NANOS3, MIR661, IQCN, WDR18, GRIN3B, TRMT112, PRDX5, ESRRA, ST6GALNAC6, TRMT2A, ICAM5, ARID3A, RGL2, APRT, RN7SL636P, MIR5093, MIR6834, LAMC3, RANBP1,
CFL1, TAS1R3, CPTP, INTS11, WDR46, JSRP1, PFDN6, ICAM4, OAZ1, TBL3, MIR6727, ICAM1, SEMA6B, CATSPERZ, MIR6816, MIR6787, HSP90AB1, EPHA2, CBX8, REEP6, PCSK4, DUSP1, C19orf25, MIR4647, ACAP3,
SLC16A3, IER2, RNF151, STX10, PUSL1, RNU6-2, TMEM259, SNORA78, PLXND1, SNHG9, RPS2, CNN2, H4C5, MLLT6, RPS21, SLC35B2, MIR6873, MIR3187, KISS1R, MIR4745, AGRN, SNORA64, MIR4734, ARHGAP45, H2BC7,
H2AC7, SNORA10, ABCA7, MIR6808, NOL4L, MUS81, H3C4, SSBP4, RSPH14, GLIS2, RAB36, PLEC, TRIM41, MIR4638, OGFR, GLIS2-AS1, OGFR-AS1, PTBP1, NOXO1, GFER, TBX1, FOXH1, R3HDM4, PPP1R16A, LZTR1,
AIF1L, RFNG, CCDC106, CCDC188, UPK2, BHLHE40-AS1, PLPPR3, MRGBP, BCL9L, KIFC2, ERCC1, ZFTRAF1, NDUFB10, KCNK4, ALDH3B1, PEAK3, LRRC25, PPM1N, MIR4492, MIR26B, ZGLP1, BHLHE40, POLR2E, H2BC8, GPS1,
SLC22A31, TUBB4B, FOSB, H2AC8, ID1, CTDSP1, U2AF2, CCDC88B, BAD, ZNF581, MIR4726, TLCD1, ZNF213-AS1, TCF3, ZNF580, NEK8, CCDC9, AZU1, NFKBIE, MIR3193, RPL3L, THAP7-AS1, ZBTB7A, MIR7155, RTN2,
SYNGR3, ACTG1, THAP7, CISD3, MIR612, GPT, CLDN9, TRIM47, TAPBP, SNORD4B, H4C11, UNC93B1, CIMIP2A, TNFRSF12A, RNA5SP440, CLDN6, SNORD42A, CIZ1, MIR5189, C11orf68, SLC34A3, ZFP36L1, H2BC14, H2AC14, DRAP1,
APC2, TRIM7, CDH15, DNM1, SNORD4A, DVL1, MIR3189, NFIC, PARD6B, LAMA5, H3C2, UBE2V1, H2AC4, IL40, RNF224, FASTK, CDC42EP1, COL9A3, FDX2, GREP1, SLC33A2, IER3-AS1, ADAMTSL5, FLOT1, CYSRT1,
STPG3, H4C2, H4C4, IER3, THOC6, MAST1, H3C10, RN7SL688P, HCFC1R1, KCNN1, PDE4A, SNORD42B, TMUB1, DCXR, STPG3-AS1, ZNF213, RPS19BP1, MRPL4, MIR1181, TONSL, H4C12, TXNRD2, GPX4, MIR6726, PTPRH,
TSEN54, RTBDN, NELFB, UFSP1, RNF208, GPR137, B3GALT4, CASKIN2, ZNF784, PERM1, TMEM151B, RPL23A, RPS15, MALAT1, COMT, BBC3, ZBTB22, GADD45B, VASP, H2AC13, SYNGR2, FSCN2, AGAP3, CDC37, BCR,
MIR126, H2BC13, LTBP3, TCEA2, ARHGEF19-AS1, FBXL19, GASAL1, SRRT, LINC00896, SOX18, PPFIA3, FBXL19-AS1, SH2B3, RN7SL353P, RAB34, LLGL2, RAC3, C19orf73, TRAF4, MIR6088, LINC00311, YDJC, ARVCF, RNU6-9, RN7SL263P,
LRRC45, CDK5, APOC4, APOC4-APOC2, CENPX, TANGO2, MED16, PTK6, RALGDS, JUP, LINGO3, TONSL-AS1, HEXIM1, LINC01836, NRSN2-AS1, CCDC116, SLC4A2, MIR4530, GNAZ, PKMYT1, MIR6813, SDF2L1, NRSN2, WBP2, ZNRD2-DT,
ZNRD2, ZNF628, MIR6893, ERF, NTMT1, TRIB3, ZFP36, PHLDA2, CIC, AGPAT2, H3C6, FAM89B, NDUFS8, NR2F6, CCDC57, PLEKHG2, ZFPM1, ISYNA1, TUBB, ISOC2, MIR181C, SEPTIN1, RN7SL752P, MIR6875, EGFL7,
SREBF1, TRIP10, MIR181D, ZNF771, GPR108, MIR4321, H2BC3, ZNF512B, TPGS1, TRIP6, CTF1, APOC1, BTBD19, MIR301B, MIR6791, SLC48A1, H4C1, MIR130B, HRC, SLC67A1-AS, KDM6B, RECQL4, SNAI1, LRRC14, DYNLT4,
RGS19, GAS2L1, AIFM3, OPRL1, GADD45GIP1, PPM1F, VPS28, RRP1, GDF15, H3C3, PPP1R14B, PLCB3, UCKL1, EHBP1L1, APOC2, MDC1, RHOF, BCL7C, ATF4, SEPTIN9, H4C9, LINC01089, SETD1B, SLC67A1, FAM222A,
AMH, STUB1, JMJD8, H2BC15, VIL1, MIR7113, P2RX6, H3C1, MIR762, LINC01962, NACC1, SCYL1, PER1, H2BC12, ARHGEF19, ACHE, PLCD3, LINC02138, H2AC12, MILIP, MAFG, DAND5, RHBDL1, GSK3A, TRMT1,
H2AC15, TMC6, GP1BB, MIR3143, MIR6794, RNU6-993P, VAMP2, NAT14, MIR4691, ACBD4, RNU6-384P, MIR3190, TMEM107, VEGFA, SRMS, SLC25A10, ASIC3, TMEM88, PLK3, TMEM86B, OCEL1, BORCS6, H2AC11, WDR24, FNDC11,
SIPA1, LINC01970, MAP2K3, RHOT2, RNU5E-6P, EPOP, H2BC11, MIR4690, SNORD118, HMG20B, SNORD96A, UCKL1-AS1, MIR6887, CABLES2, PDZD7, SFXN3, FKBP2, TMC8, FXYD1, GDPD5, MFSD12, LIN7B, PLEKHN1, CMIP, PRTN3,
CSK, TRPM4, SSC5D, FXYD3, SOX12, ABHD17A, SLC39A4, FAAP20, SERTAD1, SNORD95, LCNL1, PTP4A3, RN7SL619P, TRIB1, VPS52, PPIL2, DAXX, HEXIM2, RPS18, ZNF865, TIPE1, GPR84, CHMP2A, PTGDS, INAFM1,
CSTB, SNORA17A, SPACA4, P4HB, CLIC1, SIRT7, MSH5, MIR589, MSH5-SAPCD1, LIME1, MIR6807, RPS6KA4, TOR4A, APOE, DIPK1B, RASIP1, MIR6804, C3, MIR6883, SLC6A6, RAD23A, SNHG7, LINC02692, KCNN4, CPSF1,
LGI4, MAZ, CSNK1D, MDK, CYB5D1, NHERF1, CXXC5-AS1, MIR3615, TRIM28, SAMD10, NDOR1, ARAP1, TMEM203, SH2D3C, SPATA2L, CDK9, MIR4692, MIR3960, STARD10, LKAAEAR1, RN7SL525P, KLHL17, H1-1, PROCA1, PSD2-AS1,
MIR4688, PPDPF, EFNA3, MRPL12, FXYD7, DDA1, UBE2M, SLC2A4RG, SWSAP1, ARHGDIA, PRRT2, BCAS4, HES1, FIZ1, SACK1E, MZF1-AS1, ABHD8, MSRB1, PRMT1, MXRA8, C9orf50, PCGF2, MIR4489, MIR1199, PAXX,
PTMA, AK1, TPRN, WDR90, RN7SL215P, MISP3, SERTAD3, PRPF6, ZNF524, NOC2L, NR1D1, CNPY4, TAF6, FBXL16, ARFRP1, TMEM134, HPN-AS1, SULT2B1, DDAH2, IRF3, CXXC5, UNC13D, SAMD1, ZGPAT, ZNF598,
TRIM65, PYCR1, C19orf67, IER5L, NPW, EFNA4, VPS9D1-AS1, EXOC3L4, BCL2L12, NOL3, MIR33B, RAVER1, CHRM4, FBXO6, RNA5SP468, ARRDC2, MIR6777, GRINA, SNORA80C, FAM78A, TEAD3, TJP3, MIR4497, TRPV4, MIR4284,
TLE5, RHOD, DNMT1, S1PR2, CNIH2, RN7SL391P, PAM16, AP4M1, YIF1A, MCM7, FOXS1, RNU6-236P, LCN12, PDXP, TCIRG1, SLC29A1, ETFB, WDR81, H4C8, MIR4736, ZNF778, MIR6515, MBLAC1, CCDC124, MIR22HG,
DAZAP1, TBX6, HMGN4, EHD2, MYADML2, KCNH2, DBN1, PLK5, PIK3R2, SPHK2, MIR142, CD151, FBXO2, ID3, SKI, MIR185, CD7, RPL18, MIR4322, FBXO44, H1-2, ZBTB45, TGM2, SCNN1D, PCYT2,
LTBP4, RACK1, CRACR2B, CLIC3, HYAL3, NAA80, MIR4513, PNPLA2, TEDC1, FPGS, MIR1244-1, IZUMO1, PIH1D1, ALDH16A1, CRIP1, NOP53, NPB, MAMSTR, PAQR4, FAM131C, PIDD1, IRF2BP1, RPLP2, METRN, C3orf18,
TNFRSF1A, SNAI3, SNORA52, HSF4, LRRC24, PTPRS, VEGFB, MIR106B, CALR, MIR6849, MIR93, MKNK2, LINC02356, TMEM151A, TSPOAP1, MIR25, STX1A, ATP6V1F, FLNC-AS1, MIR1234, PAGR1, HM13-AS1, CDC34, ORAI3, ELANE,
MIR22, PHETA1, RAPGEF3, MIR4672, MATCAP1, LSM4, ALYREF, RAB1B, SYT5, PCNX3, MIR5188, MAP3K11, PIP5K1C, ANAPC11, GIPC3, SLC11A1, LYL1, MDS2, RIPOR3, LRG1, H1-3, PSMB3, BICDL2, HEMK1, UBC,
FLT3LG, PLPPR2, RN7SL385P, DGAT1, PRX, CLPTM1, NOTUM, HYAL1, SCRT1, ZNF276, LINC01971, MIR5088, IFI30, TK1, RNA5SP124, AFMID, CORO1B, MAPKAPK3, PALM3, PPP1R35, LINC01775, PCBP1-AS1, GPR152, CISH, VPS9D1,
AURKB, HOOK2, GDPGP1, CLDND2, CABP4, PPP4C, LBX2-AS1, CIB1, PRR7-AS1, PTPRCAP, RN7SL219P, LTBR, DUS3L, LBX2, EPOR, CFD, TECR, MIR4420, SNORD83B, MIR1909, LAMA5-AS1, EGR1, RNU6-147P, LINC02875, FSTL3,
LINC01786, EEF2K, TBX2-AS1, YPEL3, RPS6KB2-AS1, GSE1, RPS6KB2, PRR7, FTL, AHDC1, LINC00659, SMG9, DDIT4-AS1, HES7, TNNT1, SOCS1, CDC42BPG, ZNF205, BEST4, VSTM2L, TRADD, SUPT4H1, COPS6, RNU6-927P, MIR5787,
PRPSAP1, ZFP36L2, MIR199B, TBC1D10C, LTO1, UBE2J2, FBXL8, DNAJC4, ZNF385A, C8orf82, BEST2, GNAI2, C8G, TLE2, MIR3154, USE1, PPP1CA, RTN4RL2, SETD1A, AIP, TCF20, SNORD37, POLR2L, DDIT4, CYC1,
LY6G6C, RNU6-1238P, TSPAN4, MAF1, IFRD2, ANTKMT, MCRIP2, LINC01637, SLC12A9-AS1, PDE4C, LINC01126, FARSA, NOS3, SPACDR, MADCAM1, SNORA80B, FBXW5, TSPOAP1-AS1, MRPL34, LGALS1, METTL26, TLCD2, TNNI3, TPM4, SNORD83A,
FSCN1, ATG16L2, MYMX, EEF2, PGP, LMTK3, TKFC, TM7SF2, RPL13A, MDC1-AS1, MYRF, MIR4505, PRCD, ZCWPW1, SHISA7, SMIM5, CARNS1, MYEOV, MIR939, MIR1306, HSD17B1, PCGF1, HYAL2, CDKN1C, BRMS1,
MEPCE, TFAP4, MIR3618, SLC17A7, E4F1, GABARAP, COASY, SEC14L5, HPCAL1, E2F1, BRICD5, BABAM1, SEPTIN5, SPI1, ODC1, EHD1, RIN1, CDHR2, PRR36, CCDC142, SNORD32A, B4GAT1, SDSL, TTC31, BAZ2A,
TUBB3, ZNHIT2, MATN1, WDR97, TNFRSF14, LINC01816, HCG20, MPIG6B, SDS, TYK2, MYPOP, EXOC3L1, SNAI3-AS1, SRXN1, LCN8, MIR6802, LCN10, MVD, GPAA1, CPNE5, SLC16A5, GALK1, EEF1D, ARMC7, LINC00304,
NHSL3, SNORD33, SHARPIN, GAMT, PHF23, KREMEN2, FARSA-AS1, CDKN2D, PCOLCE-AS1, MVP, DCTPP1, ALDOA, SCNN1A, CRB2, SNORD34, KCNK7, MIR6722, PCOLCE, PYCR3, MIR639, LINC01855, ARL2-SNX15, HSPA1A, DNAAF3, ARL2,
RNU6-866P, HSPA1L, LCN6, MIR6785, AHNAK, DDB1, CLCF1, DNAJB1, DAPK3, SNORD35A, DNAJC30, ELP5, PPP1R9B, ATP8B3, ANO8, TIGD5, MGAT4B, LRCH4, LINC02139, MIR6835, GTPBP3, PALM, SPN, ALOXE3, HSPA1B,
KRI1, CTSZ, ITPR3, CTDNEP1, PRSS57, TNFRSF14-AS1, SLC25A22, BUD23, EPN1, MATN1-AS1, LBHD2, YIF1B, NAB2, HMGA1, LINC00336, ABCA2, FRMD8, MIR6848, H4C6, FBXO24, RNF44, RNU6-850P, WHRN, RPS16, ZNF48,
PRR19, SNHG32, LINC02908, LINC02447, SQSTM1, ATG101, KLC2, SUPT5H, ASPSCR1, USHBP1, KIF22, MED29, ABCB8, ANKLE1, GIPC1, SNORD48, MIR6847, PDLIM7, PANO1, PAF1, MIR4754, MIR6879, RPS5, E2F4, LY6G6D,
MAD2L2, NEMP1, PCBP1, NUP214, TRPT1, ADAM15, SERPINH1, DRAXIN, RN7SL265P, MIR6786, GBGT1, NKG7, RNU6-450P, KCNK6, RN7SL684P, PIM3, MIR6821, PLEKHJ1, MIR5047, LSM2, MIR3064, MIR1286, LY6G6E, SMIM29, TMEM250,
CLCN6, NUDT22, EXOSC4, PRKACA, ABHD14A-ACY1, RNF126, TNP2, PKN3, MINCR, ICAM3, RPS9, MZF1, RASL10A, MNT, DGCR8, SSNA1, MRPL49, PPL, LAPTM5, ANAPC2, ZNF579, TNFRSF6B, RMI2, MIR6752, RARA-AS1,
ATG9B, FAU, MRPL38, ZNF837, MIR647, SNORD52, PCBP4, SNORD68, KHK, LASP1, PREX1, PAFAH1B3, ZNF775, MIR192, FUT7, TNFRSF1B, KAZALD1, MIR7846, DBP, LMNB2, DVL2, MIR1237, CEP95, SNORD59A, MTHFR,
RNF223, MIR194-2, STAP2, ZNF526, MPND, RPS11, CD248, TSEN34, MBOAT7, DEDD2, MOSPD3, BICDL3P, POLG2, DNASE2, ENG, RPL13, SPINT2, NRM, H2BC6, SAP25, TUSC2, PRKCZ-AS1, GRPEL1, MRPL53, SAPCD1,
SF3A2, LY6G6F, SNORA70, NECAB3, ATP5F1B, MIR4664, RNF225, NRTN, SACK1H, JUN-DT, MSL1, TLX2, IQANK1, SLC6A19, ENDOU, ELAVL1, ACY1, RIPOR1, CSNK2B, ABHD14B, PPP1R18, RN7SKP259, SLC25A39, NUTF2, HR,
CATSPERG, MLX, SNORD43, GNG8, LINC00324, TBC1D24, MAP3K6, ABHD16A, DNASE1L2, RNA5SP463, MLST8, NAGLU, TEKTIP1, LRRC8E, GATAD2A, CENPT, SNORD35B, RAP1GAP, GPANK1, SPDEF, GFUS, JUN, TMEM143, PRM3, EMILIN1,
MIR1914, SYNGR4, REX1BD, C6orf47, SAPCD1-AS1, ARPC4, ADM5, ZNF696, H2BC10, LCN15, C19orf33, MISP, ZMIZ1-AS1, FXYD5, QPRT, C20orf204, THBS3, MIR6789, PPAN, PPAN-P2RY11, CYP4F3, MTX1, LINC01451, TADA3, FUT1,
RNF166, ARPC4-TTLL3, CTU2, NCOA3, TBX2, BAX, MOGS, WFIKKN1, SP6, SNORD105, SECTM1, PTGIR, ZMIZ1, NOL12, MIR5695, MAP2K7, FGF21, ZNF747, RPL27, EEIG1, SPHK1, SAMD14, MICOS13, RNU6-881P, RPL41,
ABHD14A, MIR21, SMAD3, RN7SL549P, HAGHL, CCDC78, MIR4646, SCRN2, DDX5, ZC3H10, ESYT1, SAPCD2, GLI4, MC1R, SLC2A4, ENTPD2, SNORD105B, SLC25A45, PLIN5, LINC02166, NFIX, RN7SKP36, ZNF3, RPL10, LZTS2,
SCARF2, SYCE2, THAP11, C6orf47-AS1, PXMP4, BICRA, NPDC1, HSD11B1L, GZMM, SLC25A1, H3C8, MIR6747, AURKAIP1, MIR194-2HG, PPP1R13L, ZNF217, RSPH9, LINC00316, RPL18A, ANGPTL6, P2RY11, RNA5SP341, POLR1G, ADGRG3, SAMD11,
RELA, ISG20L2, MIR4487, SLC38A3, VARS1, TMEM205, GNB2, METTL25B, DCST1-AS1, PPP1R12C, TGIF2-RAB5IF, MMP25, CLCNKB, LINC01311, PRM2, LGALS2, SLC52A2, LSMEM2, RN7SL513P, CBFA2T3, SNORD88B, ATP6V0C, CASKIN1, MIR6753, AATBC,
SNORD88A, GAPDH, SNORA68, RAB3D, H4C7, RPL3, PRR22, MIR6850, RPL8, VPS37D, MIR7975, RNU6-1223P, CATSPERQ, VSIG10L, SYNGAP1, NAT9, USP39, TMEM150A, STMN3, PPP1R27, ABHD11, SMARCD2, LY6G5B, SYTL1, SNORD88C,
IFI35, RTEL1, DDX39A, MRPL24, ZSCAN10, ARF1, KLF1, MIR150, SLC38A12, RNU6-225P, TMEM198, CAMK1, MAFA-AS1, MIGA2, CHPF, SNX32, ARFGEF2, TGIF2, HCG11, BCKDK, CLDN7, ZC3H4, DLGAP4-AS1, UBL5, FBXL12,
SAE1, BAIAP3, TSC22D4, NTN3, PTGES2, KAT8, REEP4, PTGES2-DT, PA2G4, RNU6-563P, ARFGAP2, TOMM40, MGRN1, C19orf48P, CRIP2, PIN1, EEF1G, PHPT1, SH2D3A, MFRP, CUTA, BOLA1, BCL3, H2AC21, OST4,
PKN1, RHBDD3, LSM14B, H2AC20, ZNF768, RNF181, CPNE7, RN7SL560P, RTEL1-TNFRSF6B, MIR6872, SMARCA4, MIR4738, H2BC21, KANK3, H3C7, VWA7, EWSR1, FOXA3, SEMA4C, H1-0, CREB3L4, EFHD2, LINC02560, UNK, PSMA7,
ZNF34, TGFBR3L, SNAPC2, ANKRD24
